Set: SNU213
Species: Homo sapiens
Database: Harmonizome dataset CCLE Cell Line Gene Mutation Profiles
Description: cell line derived from pancreas (Cancer Cell Line Encyclopedia)
Set type: cell line
Association: gene-cell line associations by mutation of gene in cell line
Measurement: gene mutation by hybrid capture sequencing

Genes (93):
AAK1 ABCC4 ADAM28 ADAMTSL3 ADGRG4 AKAP12 AKAP6 AKT3 ALK ALPK3 AMER1 ATIC AURKC BRD2 CDC73 CDKN2A CEP43 CHRNA5 CLTCL1 CSF3R CSK CSMD3 CUBN DACH1 DGKB
EDN1 EGF EIF2AK3 EP300 EPHA6 ERCC6 ETV1 FLI1 FLNB FLT4 FN1 FSTL3 GLI3 GPHN GRIA3 GUCY2C HIF1A HNF1A ILK INHBA ITGB1 ITPR2 KLK7 KMT2C KRAS
LATS2 MAML3 MAP3K14 MMP8 MSH3 MTUS2 MYH11 MYLK NCAM1 NEK3 NFIA NFKBIA NPR1 NR1H2 NTRK3 PAX3 PCM1 PDE4DIP PGR PIK3C2A PIK3CB PIK3R1 PKHD1 PRKDC RECQL4
SCYL3 SLC22A3 SLC6A8 SMAD4 SMO SMURF1 SMURF2 SS18L1 STK31 STK4 TMEM123 TP53 TRIM33 TTN VEGFC VHL VRK3 WNK3
